Organism: Mus musculus
Source: Alliance of Genome Resources curated wild-type expression
Aspect: anatomical structure

Genes expressed here (2):
- Gata6 (GATA binding protein 6): (TS20, RNA in situ) PMID:18191120
- Hoxd4 (homeobox D4): (TS20, RNA in situ) PMID:2576400

Further genes annotated to more specific terms (7):
Hoxa5, Hoxb6, Hoxc10, Hoxc5, Hoxc9, Hoxd8, Pax1

Structure: sacral vertebral pre-cartilage condensation
Identifier: EMAPA:17677
Parent terms: is a vertebral pre-cartilage condensation; part of axial skeleton sacral region
Child terms with annotated genes: S1 vertebral pre-cartilage condensation (1); S2 vertebral pre-cartilage condensation (1); S3 vertebral pre-cartilage condensation (7); S4 vertebral pre-cartilage condensation (7)
